Organism: Mus musculus
Source: UniBind robust binding sites (part 1 of 5)
Method: ChIP-seq peaks with a well-placed motif match, within 1000 bases of a transcription start site; from most of the collection's experiments

Genes with a site, most supported first (12842):
Gm28095, Gm23792, Gm37535, Gm29453, Trip12, Fbxo36, Smg7, Gm7804, Mir205hg, Fam174c, Btbd2, Actr2, Sptbn1, Grb2, Nrde2, Vps41, H4c9, ENSMUSG00000114665, Gcnt2, Slc71a2, Pdcd6, ENSMUSG00000112964, 1700029F12Rik, Sec24c, Tox4,
Rab2b, Trappc9, Gm16537, Liph, Lpp, Eaf2, Gm30726, ENSMUSG00000116644, ENSMUSG00000085705, Abcc10, AI661453, Cimip3, Birc6, Eif2ak2, Gm19696, Gm49991, Cep120, Gm45871, Eef1g, Lpxn, Gm9895, Wbp1l, ENSMUSG00000092966, Itprip, Tor4a,
Uap1l1, Dab2ip, Pdcl, Zbtb6, Gpd2, ENSMUSG00000054181, Tanc1, Ctnnd1, Slc35c1, Arhgap11a, Ckmt1, Sppl2a, Morrbid, Cst3, Raly, Eif6, Gm16098, Platr27, Sgk2, Ywhab, Zmynd8, Arfgap1, Pld1, ENSMUSG00000074513, Gabpb2,
Gm16740, ENSMUSG00000087610, Zcchc7, Gm28096, E130102H24Rik, Med8, Szt2, Nub1, 9130230L23Rik, Chek2, Hscb, Spacdr, Gm43037, Tead4, 1700028J19Rik, 2410002F23Rik, Gm28496, Platr32, Picalm, 2310010J17Rik, Trim6, Lyrm1, Gm15774, Ash2l, ENSMUSG00000087981,
Rps12-ps24, Irf2, Galnt7, Zfp781a, Gm45546, Arrdc2, Gm25506, Fanca, Ccnb2, Cyb5r4, 5530601H04Rik, Tmem164, Rgs20, Atp6v1h, Gm37275, Rrs1, ENSMUSG00000079671, Gm29520, Vcpip1, Gm39590, Snhg6, Gm37412, Eloc, D030040B21Rik, Ly96,
Mcm3, Tram2, Gm28287, Tmem14a, Gsta3, Ogfrl1, Dst, Ptpn18, Gm37146, Gm38049, ENSMUSG00000102202, Uggt1, Arid5a, Kansl3, Cnnm4, Cox5b, Unc50, Coa5, Mrpl30, Mitd1, Rpl31, Tbc1d8, Il1rl2, Il18rap, Slc67a2,
Gulp1, Wdr75, Stat1, Nab1, Inpp1, Ormdl1, Pms1, Gm28778, Gtf3c3, Sf3b1, Rftn2, ENSMUSG00000097649, BC055402, Sgo2a, Ppil3, Nif3l1, Cflar, Casp8, Mpp4, Sumo1, ENSMUSG00000083118, Fastkd2, Mdh1b, Map2, Rpe,
Ikzf2, Gm37930, Atic, Xrcc5, Rpl37a, ENSMUSG00000098697, ENSMUSG00000099877, Gm29186, ENSMUSG00000100444, Tns1, Arpc2, Gm29358, Fev, Cnppd1, Ankzf1, Atg9a, Glb1l, Stk16, Tuba4a, Ap1s3, Mrpl44, ENSMUSG00000113880, Slc16a14, A630001G21Rik, Gpr55,
Psmd1, Ngef, Neu2, Atg16l1, Gm19582, Hjurp, 1700067G17Rik, Gm38277, Mlph, Rab17, Cops9, Capn10, Gpr35, Hdlbp, Septin2, Sept2, D2hgdh, Fam174a, Gin1, Ppip5k2, Tnfrsf11a, Vps4b, Nifk, ENSMUSG00000101224, Tmem177,
ENSMUSG00000101275, Marco, Ddx18, Actr3, Slc35f5, Ubxn4, Dars1, Gm37283, ENSMUSG00000086706, Pigr, Rab7b, Slc41a1, Rab29, Elk4, Ppp1r15b, Gm26616, Gm28040, Golt1a, Kiss1, Cyb5r1, Rabif, Ppp1r12b, Ube2t, Rnpep, Gm26568,
Camsap2, ENSMUSG00000085361, Rgs2, Pla2g4a, Ivns1abp, ENSMUSG00000100954, Swt1, Trmt1l, Arpc5, Rgl1, Dhx9, C230024C17Rik, Rnasel, Gm25336, A830008E24Rik, Gm9530, Mr1, BC034090, Axdnd1, ENSMUSG00000102961, Sec16b, Gm37682, Gm7430, Cacybp, 4933417C20Rik,
Rc3h1, Klhl20, Tnfsf18, Vamp4, Prrc2c, Fmo2, Gorab, Kifap3, Nme7, Blzf1, ENSMUSG00000103383, Pou2f1, Gm26665, Nuf2, Hsd17b7, 3110045C21Rik, Nos1ap, Ndufs2, Adamts4, Alyref2, ENSMUSG00000091993, ENSMUSG00000094668, Ncstn, Copa, Igsf8,
Pigm, Igsf9, 4933439K11Rik, Vsig8, Cox20, ENSMUSG00000086350, Psen2, Gm31728, Itpkb, ENSMUSG00000055676, Acbd3, Nvl, Cnih4, ENSMUSG00000089429, Gm5533, Fbxo28, Tlr5, Mia3, Taf1a, Hhipl2, ENSMUSG00000088562, Rrp15, ENSMUSG00000097784, Spata17, Gpatch2,
Gm37422, Prox1, Prox1os, Angel2, Tatdn3, Nsl1, ENSMUSG00000097416, A130010J15Rik, Gm37691, Cr1l, Mthfd1l, Ipcef1, Zc3h12d, Gm48614, Rab32, Utrn, Phactr2, Hivep2, Adgrg6, ENSMUSG00000019865, Vta1, Gm47710, Gm47768, Txlnb, Abracl,
Gm48546, Gm48563, Bclaf1, ENSMUSG00000069713, Sgk1, E030030I06Rik, Tbpl1, LOC139637970, Stx7, Enpp3, Med23, Mir6905, Arg1, ENSMUSG00000112758, Arhgap18, Ptprk, 2310057J18Rik, Echdc1, ENSMUSG00000110830, Trmt11, Ncoa7, Hddc2, Gm48094, Tpd52l1, Rwdd1,
Tspyl1, Tspyl4, Nt5dc1, Frk, Lama4, Mfsd4b3-ps, Rpf2, Wasf1, Cdc40, Zbtb24, Foxo3, Scml4, Mtres1, Gm47926, Prdm1, Gm47392, Gm22503, Prep, Tbc1d32, LOC100504180, Gcc2, P4ha1, Dnajb12, Pald1, Eif4ebp2,
Tspan15, Supv3l1, 4930507D05Rik, Ank3, Rpl19-ps2, Upb1, Gm48148, Snrpd3, Gucd1, Gstt3, Gm20441, Dip2a, Sumo3, Ube2g2, Krtap10-33, Krtap12-1, Krtap10-4, ENSMUSG00000112623, ENSMUSG00000112842, Hacl2, Cdc34, Arid3a, Midn, Cirbp, Pwwp3a,
Gm15122, 2310011J03Rik, Tcf3, Adat3, Scamp4, Sf3a2, Plekhj1, Sgta, Cactin, Tektip1, Dohh, Gna15, Gm47697, Sirt6, Txnrd1, Gm47170, Washc4, Gm37908, Polr3b, ENSMUSG00000097309, Gm30073, Utp20, Gm47591, Elk3, Gm17745,
Gm18391, Gm29684, Gm48882, Cradd, Ube2n, Gm33377, ENSMUSG00000112082, Gm15663, ENSMUSG00000093762, Nav3, Gm30262, Gm19005, Krr1, Kcnc2, Nup107, Rap1b, ENSMUSG00000112711, Gm10741, ENSMUSG00000112846, Gm4478, Gm48591, Ppm1h, Slc16a7, Gm45604, B4galnt1,
Dtx3, F420014N23Rik, Mars1, Stat6, ENSMUSG00000111947, Cs, Gm26347, Zc3h10, Rpl41, Rps26, Pym1, Dnajc14, Bloc1s1, Gm31793, Limk2, Rnf185, 8430429K09Rik, Selenom, Slc35e4, Tcn2, Thoc5, Gas2l1, Gm11963, Dbnl, Ykt6,
Nudcd3, A730071L15Rik, Tmed4, ENSMUSG00000077524, Ccm2, Gm24000, Ikzf1, ENSMUSG00000085652, ENSMUSG00000073145, Sec61g, Ppp3r1, Meis1, Spred2, Rab1a, Aftph, ENSMUSG00000093168, Gm12047, Gm12050, Cct4, Pus10, Pex13, Pnpt1, Ppp4r3b, ENSMUSG00000086725, Acyp2,
Stc2, Gm12107, Cpeb4, Rpsa-ps4, Gabrp, Pank3, Ccng1, Slu7, Ttc1, Thg1l, Med7, Timd2, Rack1, Ifi47, Zfp62, Cnot6, ENSMUSG00000081934, Gm12195, Mgat4b, Hnrnph1, Sec24a, Irf1, Rapgef6, Lyrm7, Atox1,
G3bp1, ENSMUSG00000086460, ENSMUSG00000086933, Sap30l, 2010001A14Rik, Cnot8, 1810065E05Rik, Or2t47, Lypd8l, Trim11, 2310058D17Rik, Iba57, Flcn, ENSMUSG00000087249, Drg2, Llgl1, Top3a, Smcr8, Aldh3a2, Mapk7, Grap, Specc1, Ncor1, Ubb, ENSMUSG00000087120,
Pmp22, Hs3st3a1, Adprm, Sco1, Ndel1, Snord118, Per1, Mpdu1, Mir1934, Tnfsf13, Polr2a, Tnk1, Acap1, Gps2, Ctdnep1, Elp5, ENSMUSG00000105100, Zmynd15, Mink1, Pfn1, Gm12320, Derl2, Mis12, Ankfy1, ENSMUSG00000105756,
Mnt, Mir6926, Dph1, Wdr81, Rilp, Ywhae, Doc2b, Rph3al, ENSMUSG00000080701, Vps53, Abr, Gm12341, Bhlha9, Cpd, Blmh, Gm45027, Git1, Nufip2, Myo18a, Pipox, Proca1, Aldoc, Ift20, Tnfaip1, Wsb1,
Utp6, Tefm, Rnf135, 5730455P16Rik, Zfp207, Rad51d, Slfn2, Gm48467, Pex12, Ccl9, Wfdc18, Heatr6, ENSMUSG00000081342, Ddx52, Gm11437, Mrm1, Rnft1, Vmp1, Ptrh2, ENSMUSG00000096205, Septin4, ENSMUSG00000085972, Lpo, Mks1, Srsf1,
Gm11508, Trim25, Utp18, Mbtd1, Spag9, Luc7l3, ENSMUSG00000089404, Itga3, Kat7, Gm11520, Phb1, Zfp652, Hoxb7, Gm11537, Snx11, Sp2, Mrpl10, Lrrc46, Osbpl7, Gm11574, Tbkbp1, Snora21, Rpl23, Med1, Stard3,
1700003D09Rik, Mien1, Gm12352, Grb7, Zpbp2, Krt23, Hspb9, Stat5b, Becn1, Rundc1, Gm27029, Ptges3l, Rpl27, ENSMUSG00000065944, Dhx8, Tmem101, Lsm12, G6pc3, Tmub2, Atxn7l3, Grn, ENSMUSG00000085360, Plekhm1, Gosr2, C130046K22Rik,
Wnt9b, Gm11624, Mettl2, LOC115487808, Cyb561, Taco1, ENSMUSG00000085255, Strada, Smarcd2, Snord104, Gm22711, ENSMUSG00000105884, Tex2, Gm11707, Nol11, Gm11714, Psmd12, Prkca, Gm11656, Gm22378, ENSMUSG00000086733, Gm11683, Kcnj2, 4732490B19Rik, Mtnap1,
Vcf1, Cpsf4l, Cdc42ep4, Rpl38, Fdxr, Armc7, Nt5c, Tmem94, Trim65, Fbf1, Acox1, Ten1, ENSMUSG00000064588, Sec14l1, Gm16045, Tmc6, Gm11737, Cyth1, Card14, Slc38a10, ENSMUSG00000085636, Hgs, Arl16, ENSMUSG00000086929, Sirt7,
Mir6936, Aspscr1, Hmga1b, Dus1l, Sectm1b, Tex19.1, Cybc1, Qtgal, Gm12589, Rab10os, Dtnbos, Cenpo, Ptrhd1, Atad2b, Ldah, Rdh14, Mir6387, Atp6v1c2, Adam17, Gm49586, ENSMUSG00000113587, ENSMUSG00000113669, Gm47713, Rps7, Pik3cg,
ENSMUSG00000112171, Nampt, Atxn7l1, F730043M19Rik, Agmo, ENSMUSG00000114166, Immp2l, Dnajb9, Mir5627, Stxbp6, Gm47552, Eapp, ENSMUSG00000096349, Baz1a, Gm20403, Prorp, Psma6, Mia2, Fbxo33, Klhl28, Togaram1, Pole2, Gm47545, Arf6, 5830428M24Rik,
Nin, Gm48695, Gm48747, Tmx1, Daam1, Jkamp, Slc38a6, Gm33929, Gm11042, ENSMUSG00000113031, Rhoj, Wdr89, AI463170, ENSMUSG00000088356, Rab15, Gphn, Pals1, ENSMUSG00000088822, Atp6v1d, Eif2s1, Plek2, Tmem229b, Plekhh1, 9230116L04Rik, Zfp36l1,
Exd2, Erh, Slc39a9, Srsf5, ENSMUSG00000112880, Cox16, Med6, Zfyve1, Psen1, Papln, Numb, Acot1, Gm8385, ENSMUSG00000113776, Mideas, Ptgr2, Abcd4, Fcf1, Arel1, Gm38355, Pgf, Eif2b2, Nek9, Jdp2, Gm47863,
Ift43, Gpatch2l, Ahsa1, Vipas39, ENSMUSG00000106561, Sptlc2, Snw1, Adck1, Gm5655, Tshr, Cep128, Gtf2a1, ENSMUSG00000086689, Sel1l, Psmc1, Trip11, ENSMUSG00000093579, Cpsf2, Ndufb1, Itpk1, Ddx24, Vrk1, Wars1, Wdr25, Eif5,
5033406O09Rik, Gm38123, Akt1, Crip2, Tedc1, Gdi2, ENSMUSG00000053499, Gm47514, Wdr37, Gm48374, Actn2, Heatr1, Lgals8, Tbce, Ggps1, Psma2, Mrpl32, Mplkip, Sugct, Pou6f2, Epdr1, Elmo1, Zkscan3, Pgbd1, ENSMUSG00000085788,
ENSMUSG00000082396, C230035I16Rik, Btn2a2, H4c4, Gm11343, Carmil1, 2610307P16Rik, Gm34639, Sox4, Exoc2, ENSMUSG00000056257, Foxc1, Serpinb9, Serpinb6a, Nqo2, Ripk1, Gm17083, Fam50b, Prpf4b, ENSMUSG00000113170, Eci3, Gm40910, Gm47217, 1700011B04Rik, Gm48703,
ENSMUSG00000100760, Gm29458, Gm47754, ENSMUSG00000114732, Riok1, Cage1, Dsp, ENSMUSG00000103789, Snrnp48, Eef1e1, Slc35b3, ENSMUSG00000096932, ENSMUSG00000114491, Gm8352, Mir5124a, Pak1ip1, A730081D07Rik, Gm5082, Gm37698, Gm10790, Phactr1, Gfod1, Nol7, ENSMUSG00000113458, ENSMUSG00000113492,
Gm47805, Nup153, Kif13a, Rnf144b, Fgd3, Cenpp, Nol8, Gm25394, Secisbp2, Syk, Gm16578, Lman2, Mir6945, B4galt7, Ddx46, ENSMUSG00000110477, Gm48432, ENSMUSG00000097399, Gm34354, Naa35, Spata31d1e, Gm46419, Tut7, ENSMUSG00000114354, Gm48500,
Gm47602, Zfp369, Zfp759, Rsl1, Zfp455, Zfp458, Zfp457, Zfp595, Gm17039, Gm28044, Zfp953, Zfp456, Gm28041, Zfp429, Zfp87, Gm26965, Zfp748, 9430065F17Rik, Zfp729a, ENSMUSG00000114923, Zfp85, 1700100L14Rik, ENSMUSG00000113796, Clptm1l, Zfp825,
Gm49763, Gm47467, Gm47469, Gm31219, Arb2a, ENSMUSG00000114522, 9330111N05Rik, Gm4211, ENSMUSG00000114836, Gm8447, Tmem161b, A230107N01Rik, Rasa1, Cox7c, Hapln1, Tmem167, Xrcc4, Rps23, Thbs4, Tent2, Homer1, Gm18960, Arsb, Gm47210, Gm48102,
ENSMUSG00000114055, Wdr41, Aggf1, ENSMUSG00000113631, Btf3, Gm9828, Zfp366, ENSMUSG00000097828, Rad17, ENSMUSG00000052293, ENSMUSG00000078941, Cdk7, Gm29341, Mast4, ENSMUSG00000114422, Smim15, Elovl7, Depdc1b, ENSMUSG00000090358, Pde4d, Setd9-ps, Gm15287, Map3k1, ENSMUSG00000085204, Gm15325,
Arl15, Ndufs4, Mocs2, Itga2, Itga1, Gm49395, Nnt, ENSMUSG00000116207, 4833420G17Rik, 4930555G01Rik, Gm3727, ENSMUSG00000091325, ENSMUSG00000094706, Rpp14, Acox2, ENSMUSG00000114532, Fam3d, Cep15, Gm49355, Rpl19-ps4, ENSMUSG00000098694, Oxsm, Gm47794, ENSMUSG00000084722, Gm48321,
Nr1d2, Ube2e2, Gm2237, Gm5458, Saysd1, Ecd, Fam149b, Mrps16, Anxa7, Zswim8, Polr3a, Ppif, Anxa11, Arhgef3, Gm49616, Tasor, ENSMUSG00000114503, Actr8, Dcp1a, Prkcd, Rft1, Uqcc5, Gm49252, Eaf1, Mettl6,
ENSMUSG00000089241, Galnt15, Ncoa4, Timm23, Parg, A630023A22Rik, Ccser2, Cdhr1, Gpr15lg, Gm49364, 4930527F14Rik, Gm41144, Gm15601, Ddhd1, Gmfb, Cgrrf1, ENSMUSG00000061510, Gm18811, Mapk1ip1l, ENSMUSG00000114977, Tmem260, Rpl19-ps3, Parp2, Rpph1, Ang2,
Gm16617, Or5au1, Hnrnpc, Supt16, ENSMUSG00000097533, Chd8, Mettl3, Or10g1b, Or10g1, Trdv4, Slc7a7, Mrpl52, Mmp14, Acin1, 1700123O20Rik, Cmtm5, ENSMUSG00000093452, ENSMUSG00000100162, Ap1g2, Pck2, Gm15932, Rnf31, Psme2, Irf9, Mdp1,
Mcpt-ps1, Cryl1, Ska3, Mrpl57, Micu2, ENSMUSG00000097303, Nup58, Dleu2, ENSMUSG00000098626, ENSMUSG00000099039, Rnaseh2b, Wdfy2, Mir8098, ENSMUSG00000084465, Mtmr9, Pinx1, Hmbox1, Ints9, Gm48299, Zfp395, Gm48449, Elp3, Ptk2b, Bnip3l, Adam28,
Stc1, ENSMUSG00000114833, ENSMUSG00000114446, Bin3, Piwil2, ENSMUSG00000077577, Hr, Rcbtb2, Lpar6, Med4, Gtf2f2, Epsti1, ENSMUSG00000093684, Sugt1, Gm25130, Tbc1d4, Commd6, Mir5130, Kctd12, Mycbp2, Slain1, ENSMUSG00000093192, Obi1, Ndfip2, ENSMUSG00000092834,
Tgds, Gpr180, Mbnl2, Stk24, Dock9, ENSMUSG00000100585, Tmtc4, Selenop, Card6, Rpl37, ENSMUSG00000115116, Dab2, ENSMUSG00000098281, Rpl19-ps6, Nipbl, Slc1a3, Lmbrd2, Skp2, Capsl, Pdzd2, Gm48996, Retreg1, Zfp622, Dap, Mtdh,
Rpl30, ENSMUSG00000115685, Vps13b, ENSMUSG00000115715, Pabpc1, Ywhaz, Gm10384, Grhl2, Gm16136, Slc25a32, Dcaf13, Oxr1, Gm18092, Emc2, Gm10373, Eny2, Nudcd1, Ebag9, Rad21, Gm18152, Taf2, Dscc1, Gm9920, Deptor, Derl1,
Atad2, Ndufb9, Tatdn1, ENSMUSG00000097493, Lratd2, Gm37947, Gm17035, Khdrbs3, Gm49422, Dennd3, Ly6e, Gfus, Zfp623, ENSMUSG00000089396, Puf60, Parp10, Mir3079, Exosc4, Slc39a4, Vps28, C030006K11Rik, Commd5, Rpl8, Rbfox2, Csf2rb,
Gm26329, Gm36738, ENSMUSG00000097085, Gga1, Nol12, Pick1, Gm49486, Tomm22, Apobec3, Mir7213, Tab1, Mief1, Rps19bp1, 8430426J06Rik, Xrcc6, Desi1, Snu13, Smdt1, Naga, Pheta2, n-R5s41, Gm49421, Nfam1, Poldip3, Rnu12,
Cyb5r3, Pacsin2, Tspo, Scube1, Siral2, Lncppara, Ttc38, Gtse1, ENSMUSG00000089680, Tbc1d22a, Trabd, 1810021B22Rik, Hdac10, Plxnb2, Dennd6b, Ppp6r2, Sco2, Cpne8, ENSMUSG00000116237, Pus7l, Irak4, Ano6, ENSMUSG00000092978, Pced1b, Rapgef3,
Pfkm, Senp1, ENSMUSG00000097150, Fkbp11, Mcrs1, 1700120C14Rik, Tmbim6, Lima1, Larp4, Gm49474, Tfcp2, Dazap2, ENSMUSG00000097093, Cela1, Acvrl1, Nr4a1, Krt88, Gm49434, Tns2, Myg1, Aaas, Gm36246, Prr13, Gm4544, Naa60,
Gm20695, ENSMUSG00000005983, Ift38, ENSMUSG00000103481, Crebbp, Tfap4, Dnaaf8, Smim22, Pmm2, Tmem186, Socs1, Litaf, Txndc11, Gspt1, Mir1945, Gm33155, A930007A09Rik, Rrn3, Ntan1, ENSMUSG00000099314, Marf1, Mir484, Mzt2, Cebpd, Yars2,
Top3b, Mapk1, Ppil2, Ube2l3, Crkl, Slc7a4, Med15, Klhl22, Dgcr6, Cdc45, Ufd1, Eif2b5, Gm18769, Magef1, Map3k13, 1300002E11Rik, Senp2, Igf2bp2, Gm15651, C730014E05Rik, ENSMUSG00000084439, Rtp4, Gm49518, Gm31583, A230028O05Rik,
P3h2, Il1rap, Opa1, Lsg1, Acap2, ENSMUSG00000116946, Gm536, Dlg1, Senp5, Nrros, Dynlt2b, Pcyt1a, Tnk2, Muc20, Rubcn, Zfp148, 1700007L15Rik, Itgb5, Hacd2, ENSMUSG00000116840, Slc49a4, Parp9, Dtx3l, Stfa3, Slc15a2,
ENSMUSG00000095851, Golgb1, Gm49599, Gm49600, Cox17, ENSMUSG00000095464, Pla1a, Adprh, ENSMUSG00000097576, Timmdc1, B4galt4, Zbtb20, Drd3, Gramd1c, Naa50, Slc35a5, Atg3, Plcxd2, Nectin3, Cd47, Rpl24, Gm28037, Tfg, Adgrg7, ENSMUSG00000097896,
Filip1l, Riox2, Nsun3, Stx19, Arl13b, Zfp654, Cggbp1, Hspa13, Gm49590, Btg3, Gm49603, Gabpa, Atp5pf, Gm10791, Adamts5, Ltn1, Rwdd2b, Usp16, Cct8, B130034C11Rik, Bach1, ENSMUSG00000055972, Mis18a, Cfap298, ENSMUSG00000116607,
A930006K02Rik, Gm49626, Gm49625, Ifnar1, Itsn1, Cryzl1, 1810053B23Rik, Mir802, Setd4, Hlcs, Vps26c, Psmg1, Igsf5, Gm49948, Tmprss2, B230307C23Rik, ENSMUSG00000097874, Scaf8, Gm21926, Gm41517, Tmem242, ENSMUSG00000023809, Gm49632, Rsph3a, Gm1604a,
Sft2d1, 4930506C21Rik, Gm49987, Afdn, Wdr27, 1600012H06Rik, Fam120b, Psmb1, Tbp, Pdcd2, Rgmb, BC002059, Zfp960, Gm5165, Gm6712, Riok2, Gm53028, Lnpep, Zfp160, Zfp51, Gm49691, Zfp53, Gm50433, Zfp948, Zfp760,
Zfp229, Zfp995, Zfp947, Zfp994, Zfp946, Zfp13, Flywch1, Gm16275, Elob, Kctd5, Tedc2, Nherf2, Msrb1, Gm50022, Spsb3, Nubp2, Mrps34, Eme2, Uqcc4, Cerox1, Antkmt, Pigq, Rab11fip3, Pgap6, Luc7l,
Ergic1, Atp6v0e, Gm17382, Kifc5b, Syngap1, Bak1, Nudt3, Pacsin1, Ilrun, Snrpc, Def6, Rpl10a, Gm49889, Srpk1, Stk38, ENSMUSG00000117007, BC004004, Gm26885, Slc37a1, ENSMUSG00000118295, Pde9a, Gm38099, ENSMUSG00000013562, Pdxk-ps, Ephx3,
Cyp4f16, Cyp4f40, Gm50046, ENSMUSG00000117373, Gm7059, Cyp4f13, Cyp4f41-ps, Zfp472, Kifc1, Pfdn6, Wdr46, B3galt4, Rps18, Vps52, H2-K2, Psmb8, Gpsm3, Rnf5, Agpat1, Hspa1b, Lsm2, ENSMUSG00000073415, Ly6g6c, Csnk2b, Gpank1,
Bag6, Atp6v1g2, Nfkbil1, H2-D1, H2-Q4, H2-Q7, Gm20483, Dhx16, ENSMUSG00000092368, H2-T22, Gm6034, Trim10, Ppp1r11, Polr1has, Polr1h, ENSMUSG00000098082, Cenpq, Mmut, Cd2ap, Adgrf1, ENSMUSG00000089849, Slc35b2, Gm41584, Mrps18a, Polr1c,
Yipf3, Klc4, Cul7, Bicral, 1700122O11Rik, Unc5cl, Tbc1d5, Rab5a, Zfp119b, Stap2, Lrg1, Sema6b, Dpp9, Fem1a, Ticam1, Plin3, Gtf2f1, ENSMUSG00000109739, Gpr108, Fbxl17, Gm17133, Tmem232, ENSMUSG00000117229, Washc1, Rab12,
Themis3, Arhgap28, ENSMUSG00000073374, Myl12b, Smchd1, Ypel5, Gm18068, Xdh, Gm6276, Strn, Cebpz, Ndufaf7, Cdc42ep3, Gm17315, Srsf7, Ttc39d, Zfp36l2, ENSMUSG00000096415, Abcg8, Abcg5, Prepl, Camkmt, Gm30117, Pigf, Cript,
Epcam, Fbxo11, Ppp1r21, Crem, Mtpap, Svil, Gm18581, Gm18763, Wac, ENSMUSG00000117505, Fzd8, Ccny, Cetn1, Usp14, Rock1, Snrpd1, Mib1, Gprasp3, Riok3, Osbpl1a, Dtna, Mapre2, Zfp35, Zfp24, Ino80c,
Slc39a6, Elp2, Mocos, ENSMUSG00000117473, Pik3c3, Slc25a46, ENSMUSG00000092124, Ammecr1l, Ercc3, Wdr36, Epb41l4aos, Gm23639, Gm10548, Srp19, Etf1, ENSMUSG00000088059, Mir1949, Smim33, Sting1, Gm50199, Sra1, Cd14, Hars1, Hars2, ENSMUSG00000065145,
Rell2, Dele1, 1700086O06Rik, Pcdh12, Rnf14, Ndfip1, Fgf1, Prelid2, Dcp2, A930012L18Rik, Mcc, Pggt1b, ENSMUSG00000118116, Eif1a, Tnfaip8, Gm19466, AC163347.1, Phax, Aldh7a1, Gm18087, C330018D20Rik, Iigp1, Synpo, Rps14, Mir145a,
ENSMUSG00000097324, Htr4, Fbxo38, Spink10, Napg, Txnl1, Nars1, Malt1, Zfp532, Gm50256, Cidea, B430212C06Rik, Tcf4, Poli, Rpl17, Gm23301, Snord58b, BC031181, Gm50313, Dym, Gm18978, Slc66a2, Gm50413, Zfp407, ENSMUSG00000089410,
Timm21, Fbxo15, Rttn, Mir6359, Tesmin, Tcirg1, Gm50327, Coro1b, Lrfn4, Dpp3, Slc29a2, Rin1, ENSMUSG00000098803, Sf3b2, Gm50203, Sart1, ENSMUSG00000117959, Fibp, Cfl1, Map3k11, Pcnx3, Slc25a45, Dpf2, Gm42067, Mrpl49,
Fau, Znhit2, Vps51, Cdca5, Zfpl1, Ehd1, Gm14963, Map4k2, Ccdc88b, Esrra, Gpr137, Bad, Otub1, Mark2, ENSMUSG00000095690, Atl3, Lgals12, ENSMUSG00000076136, Gm6192, ENSMUSG00000118345, Stx5a, Ttc9c, Gm50139, Ubxn1, Uqcc3,
Snora57, 1810009A15Rik, Mir5136, Gm49416, Tut1, Incenp, ENSMUSG00000118100, Gm50324, Gm50346, Mir6993, Myrf, ENSMUSG00000118330, Syt7, Sdhaf2, Cpsf7, Tmem138, Cyb561a3, Ddb1, Tkfc, 4930524O05Rik, Prpf19, Ms4a6d, Mrpl16, Stx3, Osbp,
Gm45116, Or5a3, Fam111a, Gna14, Gcnt1, ENSMUSG00000076303, ENSMUSG00000117822, Ostf1, Nmrk1, Gm52981, Gm3443, Gm50130, 2410080I02Rik, Gm41821, Tjp2, Zng1, Smarca2, Pum3, ENSMUSG00000089993, Insl6, Mlana, Ranbp6, Il33, Cstf2t, Prkg1,
Ankrd22, Stambpl1, Ifit1bl1, Pcgf5, Gm47735, ENSMUSG00000087579, Btaf1, A330032B11Rik, ENSMUSG00000069554, Fra10ac1, Noc3l, Gm27042, Tm9sf3, R3hcc1l, Pyroxd2, Cutc, Cox15, Dnmbp, Gm50323, Hif1an, Fbxw4, Nfkb2, Cuedc2, Stn1, Gsto2,
4833407H14Rik, Shoc2, Bbip1, Acsl5, Zdhhc6, Vti1a, ENSMUSG00000099746, ENSMUSG00000117827, Plekhs1, Dclre1a, Nhlrc2, Gm32441, Ablim1, 4930449E18Rik, Eif3a, Dennd10, Grk5, Zfp950, Olah, Cdnf, Msantd7, Hspa14, Fam107b, Gm13185, Frmd4a,
Optn, Gm13216, Nudt5, Cdc123, ENSMUSG00000079603, Gata3un, Gm37520, Gm37851, Il15ra, Fbh1, Ankrd16, Itga8, E030013I19Rik, Mindy3, Arl5b, Nsun6, Dnajc1, Enkur, Thnsl1, Pdss1, ENSMUSG00000069136, Abi1, Acbd5, Spopl, Hnmt,
Psd4, Arrdc1, Dph7, Pnpla7, Rnf224, Ndor1, Tmem203, Npdc1, Rabl6, Tmem141, Fcna, Card9, Surf2, Surf1, Cacfd1, Sardh, Ttf1, Setx, Rapgef1, Coq4, Trub2, Urm1, Set, Zer1, Tbc1d13,
Spout1, Kyat1, Lrrc8a, ENSMUSG00000100747, Sh3glb2, Ptpa, Tor1b, Fubp3, Nup214, Ciz1, Lcn2, Dpm2, St6galnac6, Hspa5, Fbxw2, B3galt9, Gm24905, Cntrl, Gm43128, Zbtb26, Gpr21, Nr6a1, Rpl35, Rnd3, Nmi,
Stam2, Gm13572, Itgb6, Rbms1, Tank, Psmd14, Ifih1, Gm13616, ENSMUSG00000081257, Gorasp2, Dcaf17, Mettl8, Dlx1, Dlx1as, Rapgef4, Gpr155, ENSMUSG00000087176, Wipf1, Atf2, Atp5mc3, ENSMUSG00000082152, Ift70b, Ift70a1, Rbm45, Prkra,
Itprid2, Dnajc10, Nckap1, Dusp19, Zc3h15, Itgav, Timm10, Ptprj, ENSMUSG00000085471, Fnbp4, Acp2, ENSMUSG00000086206, Arhgap1, Zfp408, Harbi1, Atg13, ENSMUSG00000085976, 4631405J19Rik, Cd82, Accs, Gm10800, Traf6, Commd9, Ldlrad3, Gm13874,
Gm37220, Nat10, ENSMUSG00000076233, Lmo2, Cstf3, ENSMUSG00000082512, Slc5a12, Or4f58, Slc12a6, Emc4, Emc7, Fmn1, ENSMUSG00000085448, Cdin1, Gm13977, Mir674, Gm28183, Srp14, Plcb2, Knstrn, Gm14091, Ccdc32, Rpusd2, Knl1, Rad51,
Spint1, Ino80, ENSMUSG00000082369, Tmem87a, Ganc, Zscan29, Hypk, Serinc4, Mfap1b, Wdr76, Mfap1a, Eif3j1, ENSMUSG00000104603, ENSMUSG00000087017, Cops2, Galk2, Dtwd1, Fam227b, Usp8, Ap4e1, Itpripl1, Snrnp200, 1810024B03Rik, Mall, Gm14027,
Chchd5, ENSMUSG00000086637, Stk35, ENSMUSG00000077004, Ubox5, Fastkd5, Lzts3, Itpa, ENSMUSG00000089662, Ap5s1, Mavs, Smox, Tmem230, Shld1, Mcm8, Trmt6, Crls1, Gm14104, Mkks, Slx4ip, Gm56450, Tasp1, Dstn, Ovol2, ENSMUSG00000084837,
Kat14, Sec23b, Smim26, ENSMUSG00000001768, Xrn2, Thbd, Nxt1, Zfp120, Zfp1001, Acss1, Pygb, Psmf1, Fam110a, Slc52a3, Rbck1, Kif3b, Commd7, Bpifb5, Cdk5rap1, 2310005A03Rik, Dynlrb1, Pigu, Mir695, Ncoa6, Trpc4ap,
Edem2, Gm15557, Gdf5, Rbm39, Cnbd2, Scand1, Aar2, Rab5if, Lbp, Adig, Gm826, Oser1, ENSMUSG00000099632, Fitm2, ENSMUSG00000053353, Tomm34, Stk4, Wfdc2, Acot8, Zswim3, Ctsa, Neurl2, Trp53rka, Slc2a10, Eya2,
Prex1, Trp53rkb, Znfx1, Slc9a8, Gm14321, Mocs3, Dpm1, ENSMUSG00000093752, Atp9a, ENSMUSG00000080415, Bcas1, Mims2, Zbp1, Stx16, Gm14385, Rps21, Mir3091, Rbbp8nl, Ogfr, Uckl1, Samd10, Pex2, Zc2hc1a, Tpd52, ENSMUSG00000088229,
C030034L19Rik, Zfp704, ENSMUSG00000096211, Trim55, Naaladl2, Mir3092, Zmat3, Ttc14, Gm12564, Gm5148, Abhd18, ENSMUSG00000106000, ENSMUSG00000105297, Pcdh10, 2610316D01Rik, Gm37209, Gm29230, 4930577N17Rik, Maml3, Gm37170, ENSMUSG00000085174, 4933417G07Rik, ENSMUSG00000105003, ENSMUSG00000103905, Slc33a1,
4931440P22Rik, Mir8120, Lekr1, ENSMUSG00000103620, Ccnl1, Gm37305, Gfm1, Lxn, Schip1, Serpini1, Pdcd10, Rapgef2, 6430573P05Rik, Gask1b, ENSMUSG00000102191, 1700028M03Rik, Tmem154, Fbxw7, Glt28d2, Gm37240, ENSMUSG00000106508, Rps3a1, Gm37933, Fcrl1, Etv3,
Mrpl24, Gpatch4, 1700113A16Rik, Glmp, Sema4a, Khdc4, Gm43714, Pklr, Scamp3, Muc1, Dpm3, Flad1, Il6ra, Gm42809, Hax1, Gm19710, Rab13, Rps27, Slc39a1, Ints3, Ilf2, S100a13, S100a1, S100a8, Them4,
Mrpl9, Oaz3, Selenbp2, Pi4kb, Psmd4, Vps72, Prune1, Mindy1, Golph3l, Gm42671, Mcl1, Rprd2, Mrps21, C920021L13Rik, Aph1a, ENSMUSG00000064796, Terc, Rnf115, Polr3c, Sec22b, Gm15999, Gdap2, Wdr3, Slc22a15, Gm43243,
Gm43149, ENSMUSG00000085754, Gm15471, Dclre1b, Ap4b1, Gm43064, Bcl2l15, Phtf1, Phtf1os, ENSMUSG00000084653, St7l, Capza1, Wdr77, Atp5pb, Gm42890, 2010016I18Rik, Lrif1, Lamtor5, Strip1, ENSMUSG00000078604, Csf1, Gm43233, ENSMUSG00000089664, Gstm4, Gnai3,
Cyb561d1, Psma5, ENSMUSG00000085102, Elapor1, ENSMUSG00000088185, Gm43435, Clcc1, Stxbp3, Gm43097, Prpf38b, Eeig2, Slc25a54, ENSMUSG00000105638, Prmt6, Rnpc3, Dph5, A930005H10Rik, Sass6, Trmt13, Slc35a3, Agl, Gm29736, ENSMUSG00000092666, Alg14, Gm42928,
Gm42929, Gm42777, Arhgap29, Gm43158, Dnttip2, Gm43568, Myoz2, Gm43286, Sec24d, Mettl14, Gm17225, Ank2, Gm42970, Alpk1, ENSMUSG00000105550, Gm43656, Gm28543, Elovl6, Gm35986, Sec24b, Rpl34, Gm42997, Papss1, Aimp1, Tbck,
Ints12, Gstcd, Arhgef38, Ppa2, Gm43254, Ube2d3, 4930539J05Rik, Lamtor3, Gm43689, Dapp1, Gbp7, Gbp3, Kyat3, Gtf2b, Gm33651, Gm43616, Gm42704, ENSMUSG00000105811, Clca2, Col24a1, Bcl10, Rpf1, Gm16325, ENSMUSG00000048652, Gm43572,
Fubp1, Dnajb4, Lrriq3, Fpgt, Wls, Lyn, ENSMUSG00000085295, Sdcbp, Cfap418, ENSMUSG00000106355, Plekhf2, Gm11827, Gm11822, Rad54b, Fsbp, ENSMUSG00000085027, ENSMUSG00000080359, Wwp1, 4930480G23Rik, Ttpa, Ccnc, Tstd3, Ufl1, ENSMUSG00000081592, Mdn1,
Lyrm2, Akirin2, ENSMUSG00000082367, C9orf72, ENSMUSG00000084828, Aco1, Tzmp1, Topors, Bag1, Chmp5, Dcaf12, Fam219a, Dnai1, Atosb, ENSMUSG00000087142, Spaar, Gne, Gm12503, Tomm5, Exosc3, Dcaf10, ENSMUSG00000088892, Trmo, ENSMUSG00000082242, Gm22247,
Coro2a, Tbc1d2, Mir1958, Tex10, Rnf20, Nipsnap3a, ENSMUSG00000082111, 1700042G15Rik, Txn1, Ecpas, Ptbp3, ENSMUSG00000046145, Slc31a2, Slc31a1, Fkbp15, Akna, Tnfsf15, Tnfsf8, Tlr4, Rasef, ENSMUSG00000085034, Kdm4c, ENSMUSG00000085482, Lurap1l, ENSMUSG00000087378,
Haus6, Dennd4c, Rps6, ENSMUSG00000093065, Ifne, Mtap, Gm12609, Ift74, Junos, Gm12708, Patj, Gm12705, Gm12681, Itgb3bp, ENSMUSG00000081553, Gm12801, Dnajc6, Pde4b, Mier1, Dnai4, Fyb2, Plpp3, Ttc22, Pars2, Ttc4,
Gm12746, Tmem59, Tceanc2, 4933424M12Rik, Zyg11b, Txndc12, Kti12, Calr4, Cyp4a10, Mob3c, Mknk1, Nsun4, Gm12951, Ipp, Tmem69, Akr1a1, Rps8, Gm26330, Snord55, Rnf220, Atp6v0b, Elovl1, Ebna1bp2, Cfap57, Gm12863,
Lao1, Gm12861, ENSMUSG00000086683, Hivep3, Edn2, Cited4, Nfyc, Smap2, Zmpste24, Cap1, Rhbdl2, Sf3a3, Mir698, Dnali1, Snip1, Stk40, Ago3, AU040320, Ncdn, Gm15906, Yars1, S100pbp, Rbbp4, Zbtb8os, ENSMUSG00000082468,
Fam167b, Dcdc2b, ENSMUSG00000085517, Col16a1, Pef1, Tinagl1, Taf12, Trnau1ap, Med18, Ptafr, Smpdl3b, Stx12, Gm13033, Fam76a, Tmem222, Slc9a1, Mir5122, Rps6ka1, Gm13061, Crybg2, Zpld2, Pdik1l, Extl1, Pafah2, Syf2

Transcription factor: Elf5 (E74-like factor 5)
